Gene set: Duplex Kidney MP:0004017
Species: Mus musculus
Database: Enrichr library MGI Mammalian Phenotype Level 4 2024
Set type: genes associated with a phenotype
Resource: http://www.informatics.jax.org/

Genes (18):
- Bmp4 (bone morphogenetic protein 4)
- Cc2d2a (coiled-coil and C2 domain containing 2A)
- Cxcr4 (C-X-C motif chemokine receptor 4)
- Cyfip2 (cytoplasmic FMR1 interacting protein 2)
- Dnah11 (dynein, axonemal, heavy chain 11)
- Dnah5 (dynein, axonemal, heavy chain 5)
- Dync2h1 (dynein cytoplasmic 2 heavy chain 1)
- Foxc1 (forkhead box C1)
- Gen1 (GEN1, Holliday junction 5' flap endonuclease)
- Lzts2 (leucine zipper, putative tumor suppressor 2)
- Mks1 (MKS transition zone complex subunit 1)
- Nfia (nuclear factor I/A)
- Pcnt (pericentrin (kendrin))
- Plxnb2 (plexin B2)
- Slit2 (slit guidance ligand 2)
- Tbc1d32 (TBC1 domain family, member 32)
- Wdpcp (WD repeat containing planar cell polarity effector)
- Zbtb14 (zinc finger and BTB domain containing 14)
